Set: craniosynostosis
Species: Homo sapiens
Database: Harmonizome dataset DISEASES Curated Gene-Disease Association Evidence Scores
Description: A synostosis that results_in premature fusion located_in skull. (Human Disease Ontology, DOID_2340)
Set type: disease
Association: gene-disease associations by integrating evidence from manual literature curation
Measurement: association by literature curation

Genes (19):
- ALX4 (ALX homeobox 4)
- ASXL1 (ASXL transcriptional regulator 1)
- CD96 (CD96 molecule)
- CYP26B1 (cytochrome P450 family 26 subfamily B member 1)
- ERF (ETS2 repressor factor)
- FGFR1 (fibroblast growth factor receptor 1)
- FGFR2 (fibroblast growth factor receptor 2)
- FGFR3 (fibroblast growth factor receptor 3)
- FREM1 (FRAS1 related extracellular matrix 1)
- IL11RA (interleukin 11 receptor subunit alpha)
- MEGF8 (multiple EGF like domains 8)
- MSX2 (msh homeobox 2)
- POR (cytochrome p450 oxidoreductase)
- RAB23 (RAB23, member RAS oncogene family)
- RECQL4 (RecQ like helicase 4)
- SKI (SKI proto-oncogene)
- TCF12 (transcription factor 12)
- TGFBR1 (transforming growth factor beta receptor 1)
- TWIST1 (twist family bHLH transcription factor 1)
